Organism: Mus musculus (genes given as human orthologs)
Source: Harmonizome dataset MPO Gene-Phenotype Associations
Set type: phenotype
Association: gene-phenotype associations from phenotyping studies of knockout mice
Measurement: association by various assays depending on phenotype

Genes (8):
FOXE3 BMP4 FOXC2 FOXC1 ADAM17 CYP1B1 LGR4 FOXF2

Set: abnormal canal of schlemm morphology
any structural anomaly in the vascular structure encircling the anterior chamber of the eye, through which the aqueous humor is returned to the blood circulation (Mammalian Phenotype Ontology, MP_0005204)
Link: http://www.informatics.jax.org/searches/Phat.cgi?id=MP:0005204
